Module: ATF targets network (M41.4)
Species: Homo sapiens
Database: Blood transcription modules (Li and others, 2014)

Genes (10):
ADCYAP1, ATP7B, DAAM2, EPPIN, FABP7, H3C6, HOXC10, PEG3, REEP1, SULT4A1
